# telencephalon regionalization (GO:0021978)

Organism: Homo sapiens
Source: miEAA, GO Annotations indirect mature

microRNAs (93):
hsa-miR-106a-5p, hsa-miR-106b-3p, hsa-miR-106b-5p, hsa-miR-10a-3p, hsa-miR-1275, hsa-miR-1277-5p, hsa-miR-1296-3p, hsa-miR-1321, hsa-miR-17-5p, hsa-miR-190a-3p, hsa-miR-20a-5p, hsa-miR-20b-5p, hsa-miR-2276-5p, hsa-miR-26b-5p, hsa-miR-302c-5p, hsa-miR-3153, hsa-miR-335-5p, hsa-miR-339-5p, hsa-miR-342-5p, hsa-miR-3609, hsa-miR-3679-3p, hsa-miR-3924, hsa-miR-3925-3p, hsa-miR-4263, hsa-miR-4271,
hsa-miR-4428, hsa-miR-4433a-3p, hsa-miR-4433b-3p, hsa-miR-4446-5p, hsa-miR-4447, hsa-miR-4463, hsa-miR-4472, hsa-miR-4481, hsa-miR-450a-1-3p, hsa-miR-4510, hsa-miR-4525, hsa-miR-4533, hsa-miR-4651, hsa-miR-4664-5p, hsa-miR-4665-5p, hsa-miR-4723-5p, hsa-miR-4725-3p, hsa-miR-4739, hsa-miR-4745-5p, hsa-miR-4747-5p, hsa-miR-4756-5p, hsa-miR-4779, hsa-miR-4799-5p, hsa-miR-495-3p, hsa-miR-5010-5p,
hsa-miR-5011-5p, hsa-miR-505-3p, hsa-miR-5196-5p, hsa-miR-519d-3p, hsa-miR-526b-3p, hsa-miR-548ah-5p, hsa-miR-552-5p, hsa-miR-5584-3p, hsa-miR-5688, hsa-miR-5698, hsa-miR-576-5p, hsa-miR-608, hsa-miR-6127, hsa-miR-6129, hsa-miR-6130, hsa-miR-6133, hsa-miR-625-5p, hsa-miR-642a-5p, hsa-miR-665, hsa-miR-6733-5p, hsa-miR-6737-5p, hsa-miR-6739-5p, hsa-miR-6747-5p, hsa-miR-6748-3p, hsa-miR-6756-5p,
hsa-miR-6758-5p, hsa-miR-6766-5p, hsa-miR-6780b-5p, hsa-miR-6783-5p, hsa-miR-6812-5p, hsa-miR-6819-5p, hsa-miR-6825-5p, hsa-miR-6870-5p, hsa-miR-6873-5p, hsa-miR-6892-3p, hsa-miR-7-1-3p, hsa-miR-7-2-3p, hsa-miR-7106-5p, hsa-miR-7111-5p, hsa-miR-7155-5p, hsa-miR-765, hsa-miR-766-3p, hsa-miR-93-5p
